Organism: Candida parapsilosis CDC317
Source: Gene Ontology annotations
Aspect: cellular component
Evidence codes: IEA electronic annotation

Genes annotated directly (1):
- CPAR2_207670 (uncharacterized protein): part of, IEA

GO term: tRNA-specific adenosine-34 deaminase complex
A protein complex that possesses tRNA-specific adenosine-34 deaminase activity. In eukaryotes the complex is a heterodimer; the subunits are known as Tad2p and Tad3p in yeasts and Adat2 and Adat3 in human.
Identifier: GO:0052718
Synonyms: tRNA-A34 deaminase complex
Parent terms: is a intracellular protein-containing complex; is a catalytic complex
